arterial tortuosity syndrome
Drosophila melanogaster, Alliance of Genome Resources disease annotations

A connective tissue disease that is characterized by elongation and generalized tortuosity of the major arteries including the aorta.

Identifier: DOID:0050645
Synonyms: arterial tortuosity; ATS; SLC2A10-RELATED CONDITION
Parent terms: is a syndrome; is a connective tissue disease; is a Vascular Malformations; is a Joint Instability; is a Genetic Skin Diseases
Evidence codes: IEA electronic annotation

Associated genes (1):
- mus81 (mus81): implicated via orthology, IEA based on Mus81 (Mmu)
